Gene list: Leukomalacia
Species: Homo sapiens
Database: Enrichr library Rare Diseases AutoRIF Gene Lists
Set type: genes associated with a disease
Resource: https://amp.pharm.mssm.edu/geneshot/

Genes (220):
FGR, ADORA1, PTS, SOD1, LCT, GJB2, TNFRSF1A, C2, SPP1, DCX, CDKN1B, SLC17A6, PDHA1, IL1RN, HBD, GALC, EFNB3, IL6, SOX2, CPD, EPOR, MAGEA3, CRP, IRF1, HDAC4,
TGFB2, EPO, CASP9, MKI67, GAN, SCD, ERAS, CDKN2C, SOD2, PTGS2, SLC7A11, REN, IL18, PTPRZ1, CNP, COL4A1, NOS1, PDHB, MBL2, DLG4, PVR, AVP, MYT1, PLOD1, KY,
PTGS1, RIDA, VEGFA, LGALS3, VIPR2, OLIG2, PNN, ERF, SMS, NNT, EPHB4, PCNA, PRKN, PIP, AIDA, ASPH, NES, ICAM1, PRDX2, COIL, EGR3, BCR, CALB1, TERT, CIC,
MSN, INS, IL22, ASL, SCGB1A1, KCNH2, VIP, CXCL1, GALE, NOS2, COL4A2, MDK, TLR4, SOD3, FA2H, APC, FGF2, SLC17A7, ITPA, ALDH3A2, BOLL, VEGFC, TRMT10A, LAMC1, CASP3,
POLE, MAP2, SLC12A2, TG, GFAP, CTSA, AGA, IFNG, CASP8, GRM5, ZEB1, TCF7L2, EDA, EGF, INHA, HMOX1, CNTF, CTH, MAGEA12, FASLG, FADD, C5, ACADS, ADCYAP1, CD4,
MMP8, CPVL, CA1, F11, CD68, NF1, RAG1, OLIG1, IRS1, HRC, PML, AIF1, CAST, F2, HEXA, F3, MALL, ACE, ANG, NRG1, C3, FOS, GAL, GDNF, POMC,
PRDX6, GNS, MAG, CYBB, SHH, PTH, MKKS, GPR17, GRP, NBAS, BAD, FAS, TSC1, ALOX15, NGB, TGFB1, BGN, RET, MVD, MTR, CD14, CA2, LAMP1, UNG, STAR,
TCF4, LEP, ABR, IL17F, ECD, NPS, RTN4, BAX, TIMP1, NODAL, RHOC, BDNF, NEB, RHO, TNF, LIF, ACD, S100B, MBP, APP, NOS3, FER, PHEX, CALB2, MTHFR,
IL10, CXCL6, BCL2, CCL2, APOE, PRDX1, TTPA, PSD, KIT, F8, SQSTM1, GARS1, CA3, TSPO, CPE, SOX10, MSC, NGF, LOX, CNTNAP2
